Organism: Homo sapiens
Source: TFLink, small-scale evidence (part 4 of 4)

Targets, continued:
- PRSS50: chromatin immunoprecipitation assay, inferred by curator [GTRD, ReMap, TRRUST]; PMID 18462069, 29087512, 29126285, 27924024
- PSEN1: chromatin immunoprecipitation assay, inferred by curator [GTRD, ReMap, TRED, TRRUST]; PMID 29126285, 10446206, 27924024, 17202159, 29087512
- PSG1: inferred by curator [TRED]; PMID 17202159
- PSIP1: chromatin immunoprecipitation assay, inferred by curator [GTRD, ReMap, TRRUST]; PMID 29126285, 22019592, 27924024, 29087512, 23386123
- PTEN: chromatin immunoprecipitation assay, inferred by curator [GTRD, ReMap, TRRUST]; PMID 27924024, 29087512, 29126285, 22030357
- PTGER4: chromatin immunoprecipitation assay, inferred by curator [GTRD, IntAct_via_DoRothEA, ReMap]; PMID 24234451, 29126285, 27924024, 18346464
- PTGES: chromatin immunoprecipitation assay, inferred by curator [GTRD, ReMap, TRRUST]; PMID 29087512, 20688046, 29126285, 27924024
- PTGIR: chromatin immunoprecipitation assay, electrophoretic mobility shift assay, inferred by curator [GTRD, HTRI, TRRUST]; PMID 22900683, 29087512, 27924024, 19118563
- PTGS2: chromatin immunoprecipitation assay, inferred by curator [GTRD, ReMap, TRED, TRRUST]; PMID 29126285, 15767339, 27924024, 17202159, 29087512
- PTH: inferred by curator [TRED]; PMID 17202159
- PTHLH (parathyroid hormone like hormone): DNase I footprinting, chromatin immunoprecipitation assay, electrophoretic mobility shift assay, inferred by curator [GTRD, HTRI, TRED, TRRUST]; PMID 8063775, 27924024, 17202159, 29087512, 22900683
- PTK6: chromatin immunoprecipitation assay, electrophoretic mobility shift assay, inferred by curator [GTRD, HTRI, ReMap, TRRUST]; PMID 29126285, 11997104, 27924024, 29087512, 22900683
- PTN: inferred by curator [TRED, TRRUST]; PMID 17202159, 29087512, 10962555
- PTTG1: chromatin immunoprecipitation assay, inferred by curator [FANTOM4_via_DoRothEA, GTRD, ReMap, TRRUST]; PMID 29126285, 20211142, 27924024, 14644503, 18339849, 29087512
- RAG2: inferred by curator [TRED]; PMID 17202159
- RARA: chromatin immunoprecipitation assay, electrophoretic mobility shift assay, inferred by curator [GTRD, HTRI, ReMap, TRED, TRRD_via_DoRothEA, TRRUST]; PMID 29126285, 11752324, 27924024, 9626663, 17202159, 29087512 and 1 more
- RASSF1: chromatin immunoprecipitation assay, inferred by curator [GTRD, ReMap, TRRUST]; PMID 29087512, 19450668, 29126285, 27924024
- RBP1: chromatin immunoprecipitation assay, inferred by curator [GTRD, ReMap, TRED]; PMID 29126285, 27924024, 17202159
- RECK: chromatin immunoprecipitation assay, inferred by curator [GTRD, ReMap, TRRUST]; PMID 16377629, 29126285, 17828469, 27924024, 29087512
- RECQL4: chromatin immunoprecipitation assay, inferred by curator [GTRD, ReMap, TRRUST]; PMID 29126285, 10552928, 15674334, 27924024, 29087512
- REL: chromatin immunoprecipitation assay, inferred by curator [FANTOM4_via_DoRothEA, GTRD, ReMap, TRED]; PMID 29126285, 20211142, 27924024, 17202159, 8666258
- RELA: chromatin immunoprecipitation assay, inferred by curator [GTRD, IntAct_via_DoRothEA, ReMap, TRED, TRRUST]; PMID 9151857, 29126285, 24234451, 11964305, 8450395, 20538607 and 4 more
- RETN: inferred by curator [TRRUST]; PMID 29087512, 20360975
- RGL3 (ral guanine nucleotide dissociation stimulator like 3): chromatin immunoprecipitation assay, inferred by curator [GTRD, ReMap, TRED]; PMID 29126285, 27924024, 17202159
- RGN: chromatin immunoprecipitation assay, inferred by curator [GTRD, TRRUST]; PMID 21526343, 29087512, 27924024
- RNLS: chromatin immunoprecipitation assay, inferred by curator [GTRD, IntAct_via_DoRothEA, ORegAnno]; PMID 24234451, 25295465, 27924024, 26578589
- RNMT: chromatin immunoprecipitation assay, inferred by curator [GTRD, ReMap, TRED]; PMID 29126285, 27924024, 17202159
- RORA: chromatin immunoprecipitation assay, inferred by curator [GTRD, TRED, TRRUST]; PMID 17202159, 29087512, 27924024, 14742449
- RPL10: chromatin immunoprecipitation assay, inferred by curator [GTRD, TRED]; PMID 27924024, 17202159
- RPL15: chromatin immunoprecipitation assay, inferred by curator [GTRD, ReMap, TRED]; PMID 29126285, 27924024, 17202159
- RPS3A: chromatin immunoprecipitation assay, inferred by curator [GTRD, ReMap, TRED, TRRUST]; PMID 29126285, 12463423, 27924024, 17202159, 29087512
- RUNX1: chromatin immunoprecipitation assay, inferred by curator [GTRD, TRED]; PMID 27924024, 17202159
- RUNX2: chromatin immunoprecipitation assay, inferred by curator [GTRD, ReMap, TFactS_via_DoRothea]; PMID 22761861, 19017640, 29126285, 27924024
- SCARB1: chromatin immunoprecipitation assay, inferred by curator [GTRD, TRED]; PMID 27924024, 17202159
- SCARF1: chromatin immunoprecipitation assay, inferred by curator [GTRD, TRED]; PMID 27924024, 17202159
- SCNN1B: chromatin immunoprecipitation assay, inferred by curator [GTRD, TRRUST]; PMID 29087512, 11934701, 27924024
- SCNN1G: chromatin immunoprecipitation assay, inferred by curator [GTRD, ReMap, TRED]; PMID 29126285, 27924024, 17202159
- SCT (secretin): chromatin immunoprecipitation assay, electrophoretic mobility shift assay, inferred by curator [GTRD, HTRI, ReMap, TRRUST]; PMID 29126285, 15118068, 27924024, 29087512, 22900683
- SCTR: chromatin immunoprecipitation assay, electrophoretic mobility shift assay, inferred by curator [GTRD, HTRI, TRRUST]; PMID 14645499, 22900683, 29087512, 27924024
- SEPTIN4: chromatin immunoprecipitation assay, inferred by curator [GTRD, ORegAnno]; PMID 25790304, 27924024, 26578589
- SERPINA1 (serpin family A member 1): chromatin immunoprecipitation assay, inferred by curator [GTRD, ReMap, TRED]; PMID 29126285, 27924024, 17202159
- SERPINA3: chromatin immunoprecipitation assay, inferred by curator [GTRD, ReMap, TRED]; PMID 29126285, 27924024, 17202159
- SERPINB1: chromatin immunoprecipitation assay, electrophoretic mobility shift assay, inferred by curator [GTRD, HTRI, ReMap]; PMID 27924024, 22900683, 29126285, 10861849
- SERPINB2: inferred by curator [TRED]; PMID 17202159
- SERPINB5: chromatin immunoprecipitation assay, inferred by curator [GTRD, ReMap, TRRUST]; PMID 29087512, 17376297, 29126285, 27924024
- SERPINE1: chromatin immunoprecipitation assay, electrophoretic mobility shift assay, inferred by curator [GTRD, HTRI, ReMap, TRED, TRRD_via_DoRothEA, TRRUST]; PMID 17202159, 29126285, 11752324, 27924024, 10880342, 1634545 and 5 more
- SFTPB: chromatin immunoprecipitation assay, electrophoretic mobility shift assay, inferred by curator [GTRD, HTRI, ReMap]; PMID 10710519, 27924024, 29126285, 22900683
- SGPL1: chromatin immunoprecipitation assay, inferred by curator [GTRD, ReMap, TRRUST]; PMID 21184844, 29087512, 29126285, 27924024
- SHMT2 (serine hydroxymethyltransferase 2): chromatin immunoprecipitation assay, inferred by curator [GTRD, ReMap, TRED]; PMID 29126285, 27924024, 17202159
- SIAH1 (siah E3 ubiquitin protein ligase 1): chromatin immunoprecipitation assay, inferred by curator [GTRD, TRED]; PMID 27924024, 17202159
- SIGIRR: chromatin immunoprecipitation assay, inferred by curator [GTRD, TRRUST]; PMID 29087512, 27924024, 21077278
- SIRT1: chromatin immunoprecipitation assay, inferred by curator [GTRD, ReMap, TRRUST]; PMID 29126285, 29087512, 23843607, 27924024
- SKP2: affinity technology, chromatin immunoprecipitation assay, inferred by curator [GTRD, HTRI, ReMap, TRRUST]; PMID 16883603, 29126285, 19329185, 16969077, 27924024, 29087512 and 1 more
- SLC13A4: chromatin immunoprecipitation assay, inferred by curator [GTRD, TRRUST]; PMID 23485456, 29087512, 27924024
- SLC15A1: chromatin immunoprecipitation assay, inferred by curator [GTRD, TRRUST]; PMID 16616718, 29087512, 27924024
- SLC19A1: chromatin immunoprecipitation assay, electrophoretic mobility shift assay, inferred by curator [GTRD, HTRI, TRRUST]; PMID 29087512, 22900683, 15652157, 27924024
- SLC19A2: chromatin immunoprecipitation assay, inferred by curator [GTRD, ReMap, TRRUST]; PMID 27924024, 29087512, 29126285, 24525018
- SLC19A3: chromatin immunoprecipitation assay, inferred by curator [GTRD, ReMap, TRED, TRRUST]; PMID 29126285, 23989004, 24525018, 27924024, 15217784, 17202159 and 1 more
- SLC1A4: chromatin immunoprecipitation assay, inferred by curator [GTRD, ReMap, TRED]; PMID 29126285, 27924024, 17202159
- SLC25A16: chromatin immunoprecipitation assay, inferred by curator [GTRD, ReMap, TRRUST]; PMID 29126285, 29087512, 11369448, 27924024
- SLC25A20: chromatin immunoprecipitation assay, inferred by curator [GTRD, ReMap, TRRUST]; PMID 27924024, 29087512, 29126285, 21130740
- SLC29A1: chromatin immunoprecipitation assay, inferred by curator [GTRD, ReMap, TRRUST]; PMID 29087512, 18064606, 29126285, 27924024
- SLC2A3: DNase I footprinting, chromatin immunoprecipitation assay, electrophoretic mobility shift assay, inferred by curator [GTRD, HTRI, ReMap]; PMID 17920708, 27924024, 29126285, 22900683
- SLC31A1: chromatin immunoprecipitation assay, inferred by curator [GTRD, ReMap, TRRUST]; PMID 29087512, 29126285, 27924024, 20159940
- SLC39A1: chromatin immunoprecipitation assay, inferred by curator [GTRD, ReMap, TRRUST]; PMID 29087512, 19026724, 29126285, 27924024
- SLC39A8: chromatin immunoprecipitation assay, inferred by curator [GTRD, ReMap, TRRUST]; PMID 29087512, 18556457, 29126285, 27924024
- SLC3A2 (solute carrier family 3 member 2): chromatin immunoprecipitation assay, inferred by curator [GTRD, ReMap, TRRUST]; PMID 17023546, 29087512, 29126285, 27924024
- SLC4A2: chromatin immunoprecipitation assay, inferred by curator [GTRD, TRRUST]; PMID 23121767, 29087512, 27924024
- SLC5A1: chromatin immunoprecipitation assay, inferred by curator [GTRD, TRED]; PMID 27924024, 17202159
- SLC5A8: inferred by curator [TRRUST]; PMID 20082847, 29087512
- SLC6A4: chromatin immunoprecipitation assay, inferred by curator [GTRD, TRRUST]; PMID 29087512, 27924024, 22399227
- SLC7A5: chromatin immunoprecipitation assay, inferred by curator [GTRD, ReMap, TRRUST]; PMID 17023546, 29087512, 29126285, 27924024
- SLC9A2: chromatin immunoprecipitation assay, electrophoretic mobility shift assay, inferred by curator [GTRD, HTRI, ReMap, TRRUST]; PMID 29126285, 17561809, 27924024, 11254504, 29087512, 22900683
- SLC9A3 (solute carrier family 9 member A3): chromatin immunoprecipitation assay, electrophoretic mobility shift assay, inferred by curator [GTRD, HTRI]; PMID 16464174, 27924024, 22900683
- SLPI: chromatin immunoprecipitation assay, inferred by curator [GTRD, ReMap, TRED]; PMID 29126285, 27924024, 17202159
- SLTM: chromatin immunoprecipitation assay, inferred by curator [GTRD, ReMap, TRRUST]; PMID 11910354, 29126285, 27924024, 29087512, 21831840
- SMAD2: chromatin immunoprecipitation assay, inferred by curator [GTRD, ReMap, TRED]; PMID 29126285, 27924024, 17202159
- SMAD3: chromatin immunoprecipitation assay, inferred by curator [GTRD, ReMap, TRED]; PMID 29126285, 27924024, 17202159
- SMAD4 (SMAD family member 4): chromatin immunoprecipitation assay, inferred by curator [GTRD, ORegAnno, TRED]; PMID 17202159, 21421563, 27924024, 26578589
- SMAD7: chromatin immunoprecipitation assay, inferred by curator [FANTOM4_via_DoRothEA, GTRD, ReMap]; PMID 29126285, 27924024, 20211142, 16714330
- SMARCA1 (SNF2 related chromatin remodeling ATPase 1): chromatin immunoprecipitation assay, inferred by curator [GTRD, ReMap, TRRUST]; PMID 29126285, 29087512, 18243132, 27924024
- SMPD1: chromatin immunoprecipitation assay, electrophoretic mobility shift assay, inferred by curator [GTRD, HTRI, ReMap, TRRUST]; PMID 29126285, 27924024, 10224156, 29087512, 22900683
- SNAP25: chromatin immunoprecipitation assay, inferred by curator [GTRD, ReMap, TRRUST]; PMID 29087512, 18194215, 29126285, 27924024
- SNAPC1: chromatin immunoprecipitation assay, inferred by curator [GTRD, ReMap, TRRUST]; PMID 29087512, 9644240, 29126285, 27924024
- SNRPN (small nuclear ribonucleoprotein polypeptide N): chromatin immunoprecipitation assay, inferred by curator [GTRD, ReMap, TRRUST]; PMID 27924024, 29087512, 29126285, 16116039
- SOCS1: chromatin immunoprecipitation assay, inferred by curator [GTRD, ReMap, TRRUST]; PMID 27924024, 29087512, 29126285, 20644166
- SOD1: DNase I footprinting, chromatin immunoprecipitation assay, electrophoretic mobility shift assay, inferred by curator [GTRD, HTRI, ReMap, TRED, TRRD_via_DoRothEA, TRRUST]; PMID 8921911, 11724400, 29126285, 11752324, 29087512, 27924024 and 4 more
- SOD2: chromatin immunoprecipitation assay, inferred by curator [GTRD, ReMap, TRRD_via_DoRothEA, TRRUST]; PMID 29126285, 11752324, 11853549, 23500038, 27924024, 18779124 and 1 more
- SOX3: chromatin immunoprecipitation assay, inferred by curator [GTRD, ReMap, TRRUST]; PMID 29087512, 29126285, 27924024, 15656994
- SOX9: chromatin immunoprecipitation assay, inferred by curator [GTRD, ReMap, TRRUST]; PMID 29126285, 29087512, 17289023, 27924024
- SP3 (Sp3 transcription factor): chromatin immunoprecipitation assay, inferred by curator [GTRD, ORegAnno, ReMap, TRRUST]; PMID 29126285, 16024108, 26578589, 27924024, 29087512
- SPI1: chromatin immunoprecipitation assay, inferred by curator [FANTOM4_via_DoRothEA, GTRD, ReMap, TRED]; PMID 29126285, 20211142, 27924024, 17202159, 7478579
- SPIDR: chromatin immunoprecipitation assay, inferred by curator [GTRD, TRED]; PMID 27924024, 17202159
- SPN: DNase I footprinting, chromatin immunoprecipitation assay, electrophoretic mobility shift assay, inferred by curator [GTRD, HTRI, ReMap, TRED, TRRUST]; PMID 8055899, 29126285, 27924024, 17202159, 29087512, 22900683
- SPP1: chromatin immunoprecipitation assay, inferred by curator [GTRD, ReMap, TRED, TRRUST]; PMID 29126285, 27924024, 11126367, 17202159, 29087512
- SPRY2: chromatin immunoprecipitation assay, inferred by curator [GTRD, ReMap, TRED, TRRUST]; PMID 29126285, 14644509, 27924024, 17202159, 29087512
- SQSTM1: chromatin immunoprecipitation assay, inferred by curator [GTRD, ReMap, TRRUST]; PMID 29087512, 29126285, 27924024, 9762895
- SRC: chromatin immunoprecipitation assay, inferred by curator [GTRD, ReMap, TRED, TRRUST]; PMID 29126285, 27924024, 19112177, 17202159, 29087512
- SREBF1: chromatin immunoprecipitation assay, inferred by curator [FANTOM4_via_DoRothEA, GTRD, ReMap, TRRUST]; PMID 20179320, 29126285, 15462672, 20211142, 27924024, 29087512
- SRY: inferred by curator [TRRUST]; PMID 29087512, 9582429
- ST6GAL1: chromatin immunoprecipitation assay, inferred by curator [GTRD, ReMap, TRRUST]; PMID 29126285, 29087512, 10814704, 27924024
- STAR: chromatin immunoprecipitation assay, inferred by curator [GTRD, ReMap, TFactS_via_DoRothea, TRED, TRRUST]; PMID 29126285, 15129808, 22761861, 27924024, 11250933, 11111087 and 2 more
- STARD3: chromatin immunoprecipitation assay, inferred by curator [GTRD, ReMap, TRED, TRRUST]; PMID 29126285, 27924024, 17202159, 29087512, 12802284
- STK11: chromatin immunoprecipitation assay, inferred by curator [GTRD, ORegAnno, ReMap, TRRUST]; PMID 29126285, 22412893, 23995788, 26578589, 27924024, 29087512
- SYP: chromatin immunoprecipitation assay, inferred by curator [GTRD, ReMap, TRRUST]; PMID 29087512, 12492469, 29126285, 27924024
- TAF7: chromatin immunoprecipitation assay, electrophoretic mobility shift assay, inferred by curator [GTRD, HTRI, ReMap, TRED, TRRUST]; PMID 29126285, 12364593, 11340078, 27924024, 17202159, 29087512 and 1 more
- TAL1: chromatin immunoprecipitation assay, inferred by curator [GTRD, ReMap, TRED]; PMID 29126285, 27924024, 17202159
- TBX21 (T-box transcription factor 21): chromatin immunoprecipitation assay, inferred by curator [GTRD, ReMap, TRRUST]; PMID 27924024, 29087512, 29126285, 17075044
- TBXA2R: chromatin immunoprecipitation assay, electrophoretic mobility shift assay, inferred by curator [GTRD, HTRI, ReMap, TRRD_via_DoRothEA, TRRUST]; PMID 29126285, 11752324, 18698092, 27924024, 29087512, 22900683
- TCN2: chromatin immunoprecipitation assay, electrophoretic mobility shift assay, inferred by curator [GTRD, HTRI, ReMap, TRED, TRRUST]; PMID 29126285, 9774437, 9632663, 27924024, 17202159, 29087512 and 1 more
- TERF2: chromatin immunoprecipitation assay, inferred by curator [GTRD, ReMap, TRRUST]; PMID 29087512, 29126285, 27924024, 19783902
- TERT: chromatin immunoprecipitation assay, inferred by curator [GTRD, HTRI, ReMap, TFactS_via_DoRothea, TRED, TRRUST]; PMID 19843528, 12151407, 18093727, 18754863, 22900683, 29126285 and 11 more
- TF: chromatin immunoprecipitation assay, inferred by curator [GTRD, TRRUST]; PMID 8548503, 29087512, 27924024
- TFPI2: chromatin immunoprecipitation assay, inferred by curator [GTRD, ReMap, TRED, TRRUST]; PMID 12446683, 29126285, 27924024, 17202159, 29087512
- TGFA: chromatin immunoprecipitation assay, electrophoretic mobility shift assay, inferred by curator [GTRD, HTRI, ReMap, TRRUST]; PMID 29126285, 27924024, 29087512, 22900683, 10828826
- TGFB1: chromatin immunoprecipitation assay, inferred by curator [GTRD, ReMap, TRED, TRRUST]; PMID 22415074, 29126285, 9580699, 29087512, 27924024, 17202159 and 1 more
- TGFBR2: chromatin immunoprecipitation assay, inferred by curator [GTRD, ReMap, TRRD_via_DoRothEA, TRRUST]; PMID 29126285, 11752324, 11687969, 27924024, 29087512, 10982796
- TGM4: chromatin immunoprecipitation assay, inferred by curator [GTRD, TRED, TRRUST]; PMID 10580145, 17202159, 29087512, 27924024
- TH: chromatin immunoprecipitation assay, inferred by curator [GTRD, TRRUST]; PMID 20124442, 29087512, 27924024
- THBD: chromatin immunoprecipitation assay, electrophoretic mobility shift assay, inferred by curator [GTRD, HTRI, ReMap, TRRD_via_DoRothEA, TRRUST]; PMID 22406829, 29126285, 11752324, 11036068, 27924024, 29087512 and 1 more
- TICAM1: chromatin immunoprecipitation assay, inferred by curator [GTRD, ReMap, TRRUST]; PMID 29087512, 14960149, 29126285, 27924024
- TIMP1: chromatin immunoprecipitation assay, electrophoretic mobility shift assay, inferred by curator [GTRD, HTRI, ReMap, TRED, TRRD_via_DoRothEA, TRRUST]; PMID 22415074, 11830330, 29126285, 11752324, 27924024, 15048879 and 3 more
- TIMP2: chromatin immunoprecipitation assay, inferred by curator [GTRD, ReMap, TRED, TRRUST]; PMID 29126285, 10764764, 27924024, 17202159, 29087512
- TIMP3: chromatin immunoprecipitation assay, inferred by curator [GTRD, ReMap, TRRUST]; PMID 29126285, 20056610, 15468069, 27924024, 29087512
- TINF2 (TERF1 interacting nuclear factor 2): chromatin immunoprecipitation assay, inferred by curator [GTRD, ReMap, TRED, TRRUST]; PMID 29126285, 27924024, 9399940, 17202159, 29087512
- TK1: chromatin immunoprecipitation assay, inferred by curator [GTRD, ReMap, TRRUST]; PMID 29087512, 10502302, 29126285, 27924024
- TLR2: inferred by curator [TRRUST]; PMID 29087512, 18423053, 18583567
- TM7SF2 (transmembrane 7 superfamily member 2): chromatin immunoprecipitation assay, inferred by curator [GTRD, ReMap, TFactS_via_DoRothea]; PMID 20138239, 22761861, 29126285, 27924024
- TMPO: chromatin immunoprecipitation assay, inferred by curator [GTRD, ReMap, TRRUST]; PMID 29126285, 29087512, 19747485, 27924024
- TNC (tenascin C): chromatin immunoprecipitation assay, inferred by curator [GTRD, ReMap, TRRUST]; PMID 10618716, 29126285, 16245312, 27924024, 15001984, 29087512
- TNF: chromatin immunoprecipitation assay, inferred by curator [GTRD, HTRI, ReMap, TRED, TRRD_via_DoRothEA, TRRUST]; PMID 29126285, 11752324, 12759366, 10688670, 27924024, 10913190 and 3 more
- TNFRSF10A: chromatin immunoprecipitation assay, inferred by curator [GTRD, ReMap, TRED]; PMID 29126285, 27924024, 17202159
- TNFRSF10B: chromatin immunoprecipitation assay, inferred by curator [GTRD, ReMap, TRED, TRRUST]; PMID 29126285, 20354117, 18097593, 20515942, 27924024, 17202159 and 1 more
- TNFRSF8: chromatin immunoprecipitation assay, inferred by curator [GTRD, ReMap, TRED]; PMID 29126285, 27924024, 17202159
- TNFSF10: chromatin immunoprecipitation assay, inferred by curator [GTRD, ReMap, TRRUST]; PMID 29087512, 21603612, 29126285, 27924024
- TNFSF14: chromatin immunoprecipitation assay, inferred by curator [GTRD, ReMap, TRED, TRRUST]; PMID 29126285, 27924024, 12215452, 17202159, 29087512
- TNNC1: chromatin immunoprecipitation assay, inferred by curator [GTRD, ReMap, TRED]; PMID 29126285, 27924024, 17202159
- TNNI3 (troponin I3, cardiac type): chromatin immunoprecipitation assay, inferred by curator [GTRD, ReMap, TRRUST]; PMID 29087512, 29126285, 27924024, 10652194
- TNXB: chromatin immunoprecipitation assay, electrophoretic mobility shift assay, inferred by curator [GTRD, HTRI]; PMID 27924024, 18588874, 22900683
- TP53 (tumor protein p53): chromatin immunoprecipitation assay, inferred by curator [FANTOM4_via_DoRothEA, GTRD, ORegAnno, PAZAR, ReMap]; PMID 29126285, 26578589, 20211142, 18971253, 27924024, 12145335
- TP73: chromatin immunoprecipitation assay, inferred by curator [GTRD, ReMap, TRED]; PMID 29126285, 27924024, 17202159
- TPI1: chromatin immunoprecipitation assay, inferred by curator [GTRD, ORegAnno, PAZAR, ReMap, TRED]; PMID 29126285, 26578589, 18971253, 27924024, 17202159
- TPMT: chromatin immunoprecipitation assay, electrophoretic mobility shift assay, inferred by curator [GTRD, HTRI, ReMap, TRRUST]; PMID 29126285, 20350137, 27924024, 29087512, 22900683
- TRIM69: chromatin immunoprecipitation assay, inferred by curator [GTRD, ReMap, TRED]; PMID 29126285, 27924024, 17202159
- TTR: chromatin immunoprecipitation assay, inferred by curator [GTRD, ReMap, TRED]; PMID 29126285, 27924024, 17202159
- TYMP: chromatin immunoprecipitation assay, inferred by curator [GTRD, ReMap, TRRUST]; PMID 29126285, 29087512, 17805539, 27924024
- TYMS: chromatin immunoprecipitation assay, electrophoretic mobility shift assay, inferred by curator [GTRD, HTRI, ReMap, TRRUST]; PMID 29126285, 27924024, 10875244, 9218479, 29087512, 22900683
- UBC: chromatin immunoprecipitation assay, electrophoretic mobility shift assay, inferred by curator [GTRD, HTRI, ReMap, TRRUST]; PMID 29126285, 29087512, 27924024, 19733223, 22900683
- UBE2L3: chromatin immunoprecipitation assay, inferred by curator [GTRD, TRED]; PMID 27924024, 17202159
- UBTF: chromatin immunoprecipitation assay, inferred by curator [GTRD, ReMap, TRED]; PMID 29126285, 27924024, 17202159
- UGCG: chromatin immunoprecipitation assay, inferred by curator [GTRD, ReMap, TRRUST]; PMID 29087512, 29126285, 27924024, 15342415
- UGDH: chromatin immunoprecipitation assay, inferred by curator [GTRD, ORegAnno, ReMap, TRRUST]; PMID 29126285, 26578589, 16002992, 27924024, 12682078, 29087512
- UGT1A4: chromatin immunoprecipitation assay, electrophoretic mobility shift assay, inferred by curator [GTRD, HTRI, TRRUST]; PMID 19546240, 22900683, 29087512, 27924024
- UGT2B15: chromatin immunoprecipitation assay, inferred by curator [GTRD, ReMap, TRRUST]; PMID 29087512, 20070244, 29126285, 27924024
- UGT8: chromatin immunoprecipitation assay, electrophoretic mobility shift assay, inferred by curator [GTRD, HTRI, ReMap]; PMID 15229398, 29126285, 22900683, 27924024
- UNG: chromatin immunoprecipitation assay, inferred by curator [GTRD, ReMap, TRED]; PMID 29126285, 27924024, 17202159
- UPK1B: chromatin immunoprecipitation assay, electrophoretic mobility shift assay, inferred by curator [GTRD, HTRI]; PMID 16354592, 27924024, 22900683
- USF1: chromatin immunoprecipitation assay, inferred by curator [GTRD, ReMap, TRED]; PMID 29126285, 27924024, 17202159
- USF2: chromatin immunoprecipitation assay, inferred by curator [GTRD, ReMap, TRED]; PMID 29126285, 27924024, 17202159
- USP7: chromatin immunoprecipitation assay, inferred by curator [GTRD, ReMap, TRRUST]; PMID 29087512, 7642633, 29126285, 27924024
- UTRN: chromatin immunoprecipitation assay, inferred by curator [GTRD, ReMap, TRED, TRRD_via_DoRothEA, TRRUST]; PMID 29126285, 11752324, 27924024, 11237613, 17202159, 29087512
- VAMP2 (vesicle associated membrane protein 2): chromatin immunoprecipitation assay, electrophoretic mobility shift assay, inferred by curator [GTRD, HTRI, ReMap, TRED, TRRD_via_DoRothEA, TRRUST]; PMID 29126285, 11752324, 8774732, 27924024, 17202159, 29087512 and 1 more
- VDR: chromatin immunoprecipitation assay, inferred by curator [FANTOM4_via_DoRothEA, GTRD, ReMap, TRRUST]; PMID 17088408, 29126285, 20211142, 15664452, 27924024, 29087512
- VEGFA: chromatin immunoprecipitation assay, electrophoretic mobility shift assay, inferred by curator [GTRD, HTRI, ORegAnno, ReMap, TRED, TRRD_via_DoRothEA, TRRUST]; PMID 29126285, 27924024, 17202159, 29087512, 12429844, 12560084 and 17 more
- VEGFB: chromatin immunoprecipitation assay, inferred by curator [GTRD, ReMap, TRED]; PMID 29126285, 27924024, 17202159
- VHL: chromatin immunoprecipitation assay, inferred by curator [FANTOM4_via_DoRothEA, GTRD]; PMID 12114475, 27924024, 20211142
- VIM: chromatin immunoprecipitation assay, inferred by curator [GTRD, ReMap, TRED, TRRUST]; PMID 29126285, 12771217, 27924024, 17202159, 29087512
- WAS: chromatin immunoprecipitation assay, inferred by curator [GTRD, ReMap, TRRUST]; PMID 10066431, 29087512, 29126285, 27924024
- WIF1: chromatin immunoprecipitation assay, inferred by curator [GTRD, TRRUST]; PMID 29087512, 27924024, 18701434
- WRN: chromatin immunoprecipitation assay, inferred by curator [GTRD, ReMap, TRRUST]; PMID 29087512, 29126285, 27924024, 11896071
- WT1: chromatin immunoprecipitation assay, inferred by curator [FANTOM4_via_DoRothEA, GTRD, ReMap, TRED, TRRD_via_DoRothEA, TRRUST]; PMID 29126285, 11752324, 9336463, 20211142, 27924024, 18064385 and 2 more
- XIAP: chromatin immunoprecipitation assay, inferred by curator [GTRD, ReMap, TRRUST]; PMID 29087512, 29126285, 27924024, 17121920
- XPC: chromatin immunoprecipitation assay, inferred by curator [GTRD, ReMap, TRRUST]; PMID 29126285, 19934262, 27924024, 21507255, 29087512
- YY1: chromatin immunoprecipitation assay, inferred by curator [GTRD, ReMap, TRRUST]; PMID 22553354, 29087512, 29126285, 27924024

Transcription factor: SP1 (Sp1 transcription factor)
